# metallocarboxypeptidase activity (GO:0004181)

Organism: Drosophila melanogaster
Source: FlyEnrichr library GO Molecular Function 2018
Set type: genes annotated to a Gene Ontology molecular function

Genes (21):
- CG12374 (uncharacterized protein)
- CG14820 (uncharacterized protein)
- CG17633 (uncharacterized protein)
- CG18417 (uncharacterized protein)
- CG18585 (uncharacterized protein)
- CG2915 (uncharacterized protein)
- CG3097 (uncharacterized protein)
- CG3108 (uncharacterized protein)
- CG32379 (uncharacterized protein)
- CG4017 (uncharacterized protein)
- CG42264 (uncharacterized protein)
- CG4408 (uncharacterized protein)
- CG4678 (uncharacterized protein)
- CG7025 (uncharacterized protein)
- CG8539 (uncharacterized protein)
- CG8560 (uncharacterized protein)
- CG8562 (uncharacterized protein)
- CG8563 (uncharacterized protein)
- CG8564 (uncharacterized protein)
- CG8945 (uncharacterized protein)
- svr (silver)
